Organism: Sus scrofa
Source: Gene Ontology annotations
Aspect: biological process
Evidence codes: IDA direct assay; IEA electronic annotation; ISS sequence or structural similarity

Genes annotated directly (1):
- FH: involved in, IDA PMID:21498518; IEA; ISS

GO term: fumarate metabolic process
The chemical reactions and pathways involving fumarate, the anion of trans-1,2-ethenedicarboxylic acid, the diastereoisomer of maleate. It is a key intermediate in metabolism and is formed in the TCA cycle from succinate and converted into malate.
Identifier: GO:0006106
Synonyms: fumarate metabolism
Parent terms: is a dicarboxylic acid metabolic process
